# steroid hormone binding (GO:1990239)

Organism: Mus musculus
Source: miEAA, GO Annotations indirect mature

microRNAs (16):
mmu-miR-5130 mmu-miR-28c mmu-miR-30e-5p mmu-miR-425-5p mmu-miR-28b mmu-miR-758-3p mmu-miR-9-5p mmu-miR-24-3p mmu-miR-26a-5p mmu-miR-129-5p mmu-miR-712-5p mmu-miR-362-5p mmu-miR-3057-5p mmu-miR-541-5p mmu-miR-1897-5p mmu-miR-503-5p
